# progressive myoclonus epilepsy 3

Organism: Xenopus laevis
Source: Alliance of Genome Resources disease annotations
Evidence codes: IEA electronic annotation

A progressive myoclonus epilepsy characterized by onset of intractable myoclonic seizures before age 2 years and developmental regression that has material basis in homozygous or compound heterozygous mutation in the KCTD7 gene on chromosome 7q11.21.

Associated genes (2):
- kctd7.L (potassium channel tetramerization domain containing 7 L homeolog): implicated via orthology, IEA based on KCTD7 (Hsa)
- kctd7.S (potassium channel tetramerization domain containing 7 S homeolog): implicated via orthology, IEA based on KCTD7 (Hsa)

Identifier: DOID:0111446
Synonyms: CLN14; CLN14 disease; Epilepsy, Progressive Myoclonic, 3, with or without Intracellular Inclusions; EPM3; KCTD7-RELATED CONDITION; neuronal ceroid lipofuscinosis 14
Parent terms: is a autosomal recessive disease; is a progressive myoclonus epilepsy
